Compound: A66
Species: Homo sapiens
Database: Probes & Drugs

Targets (5):
- PIK3CG (phosphatidylinositol-4,5-bisphosphate 3-kinase catalytic subunit gamma): biochemical pActivity 5.1
- PIK3CA (phosphatidylinositol-4,5-bisphosphate 3-kinase catalytic subunit alpha): biochemical pActivity 7.5; cellular pActivity 6.7
- PIK3C2B (phosphatidylinositol-4-phosphate 3-kinase catalytic subunit type 2 beta): biochemical pActivity 6.33
- PIK3CB (phosphatidylinositol-4,5-bisphosphate 3-kinase catalytic subunit beta): biochemical pActivity 5.19
- PIK3CD (phosphatidylinositol-4,5-bisphosphate 3-kinase catalytic subunit delta): biochemical pActivity 5.82
